Hermansky-Pudlak syndrome 1
Saccharomyces cerevisiae S288C, Alliance of Genome Resources disease annotations

A Hermansky-Pudlak syndrome that has material basis in homozygous or compound heterozygous mutation in the HPS1 gene on chromosome 10q24.

Identifier: DOID:0060539
Synonyms: albinism with hemorrhagic diathesis and pigmented reticuloendothelial cells; delta storage pool disease; HPS1; HPS1-RELATED CONDITION
Parent terms: is a Hermansky-Pudlak syndrome; is a Albinism
Evidence codes: IEA electronic annotation

Associated genes (1):
- APL5 (Apl5p): implicated via orthology, IEA based on Ap3d1 (Mmu)
